Organism: Homo sapiens
Source: miEAA, miRPathDB GO Biological process mature

microRNAs (5):
- hsa-miR-21-5p
- hsa-miR-22-3p
- hsa-miR-146a-5p
- hsa-let-7c-3p
- hsa-miR-451a

microRNA set: positive regulation of chemokine production
